MP_ABNORMAL_ARTERY_DEVELOPMENT
Mus musculus, MSigDB 2026.2.Mm, Mammalian Phenotype Ontology

anomaly in the process of forming the blood vessels that carry blood away from the heart

Exact source: MP:0003410

Members (132):
1700067K01Rik, 4933434E20Rik, Abra, Actn4, Acvrl1, Adamts3, Adm, Aldh1a2, Apela, Atf2, Atp11a, B9d2, Bcas3, Bmp10, Bmp5, Brd2, Ccm2, Ccn1, Cdh5, Cert1, Chd7, Chrd, Cir1, Cmip, Commd9,
Cxadr, Cxcl12, Cxcr4, Dll4, Edn1, Ednra, Efnb2, Eln, Elp1, Eng, Etv2, Fgf8, Flnb, Flt1, Flt4, Fn1, Foxc1, Foxc2, Foxh1, Foxo1, Gata3, Gbx2, H13, H2-Ab1, Hand2,
Hdac7, Hif1a, Hoxa13, Isl1, Itga5, Kat6a, Kat7, Kctd10, Kdr, Krit1, Lemd3, Lmo2, Ltbp1, Map3k7, Mapk7, Med24, Mef2c, Mib1, Morc2a, Mrtfb, Myc, Mycn, Myocd, Ngfr, Nkx2-5,
Notch1, Notch3, Npat, Nrp1, Nsun2, Pax3, Pax9, Paxip1, Pik3ca, Pitx2, Plekhg5, Plxnd1, Pnpla6, Poglut1, Polb, Prdm1, Prrc2b, Psph, Ptk2, Ptprj, Pxn, Ramp2, Rasa1, Rasip1, Rbpj,
Rdh10, Ripply3, Rpgrip1l, Rxra, Scx, Setd5, Sh3pxd2a, Smad2, Smad5, Smad7, Smg9, Sox4, Stk11, T, Tal1, Tbx1, Tbx2, Tbx4, Tbx6, Tdg, Tfap2a, Tgfb2, Tll1, Tmem100, Traf6,
Ttn, Vegfa, Vezf1, Wasf2, Wnk1, Zfp36l1, Zmiz1
